# marcks

Organism: Homo sapiens
Source: Harmonizome dataset GeneRIF Biological Term Annotations
Set type: biological term
Association: gene-biological term associations from literature-supported statements describing functions of genes
Measurement: association by literature curation

myristoylated alanine-rich protein kinase C substrate. The protein encoded by this gene is a substrate for protein kinase C. It is localized to the plasma membrane and is an actin filament crosslinking protein. Phosphorylation by protein kinase C or binding to calcium-calmodulin inhibits its association with actin and with the plasma membrane, leading to its presence in the cytoplasm. The protein is thought to be involved in cell motility, phagocytosis, membrane trafficking and mitogenesis. [provided by RefSeq, Jul 2008] (NCBI Entrez Gene Database, 4082)

Genes (16):
- ACTB (actin beta)
- AGT (angiotensinogen)
- DNAJC5 (DnaJ heat shock protein family (Hsp40) member C5)
- IDS (iduronate 2-sulfatase)
- MARCKS (myristoylated alanine rich protein kinase C substrate)
- MARCKSP1 (myristoylated alanine rich protein kinase C substrate pseudogene 1)
- MIR21 (microRNA 21)
- MIR23B (microRNA 23b)
- MUC1 (mucin 1, cell surface associated)
- MYO5A (myosin VA)
- PCNX2 (pecanex 2)
- PLD1 (phospholipase D1)
- PLD2 (phospholipase D2)
- PRKCD (protein kinase C delta)
- RAC1 (Rac family small GTPase 1)
- TAF1B (TATA-box binding protein associated factor, RNA polymerase I subunit B)
